Organism: Homo sapiens
Source: Harmonizome dataset Pathway Commons Protein-Protein Interactions
Set type: interacting protein
Association: protein-protein associations from low-throughput or high-throughput protein-protein interaction data
Measurement: association by data aggregation

Genes (46):
TP53, MAPK9, CLTA, CYCS, DNAJC6, LRPAP1, APH1A, NTS, HSPA8, PSEN1, APH1B, CASP6, NCSTN, MAPK10, GGA3, SLC2A4, SF3B3, CDK2, LPL, CARM1, TIMCC, SORCS1, SMPD2, UBC, PKN3,
GRN, HCFC1, ELAVL1, SSBP1, FKBP5, PRDM4, KLHL9, STAM, MAPK8, NUDCD3, PSENEN, BDNF, GGA1, KBTBD6, NGF, CLTC, GGA2, ADAM17, NGFR, RADX, KLHL23

Set: SORT1
sortilin 1. This gene encodes a protein that is a multi-ligand type-1 receptor with similarity to the yeast carboxypeptidase Y sorting receptor Vps10 protein. The encoded protein, a trans-Golgi network (TGN) transmembrane protein, binds a number of unrelated ligands that participate in a wide range of cellular processes; however, it lacks the typical features of a signalling receptor. In the TGN, furin mediates the activation of the mature binding form. The encoded protein consists of a large luminal domain, a single transmembrane segment and short C-terminal cytoplasmic tail. The luminal domain contains a cysteine-rich region similar to two corresponding segments in the yeast Vps10p; the cytoplasmic tail is similar to the corresponding segment of the cation-independent mannose 6-phosphate receptor and the tail also interacts with the VHS domains of GGA (Golgi-associated, gamma-adaptin homologous, ARF-interacting) proteins. [provided by RefSeq, Jul 2008] (NCBI Entrez Gene Database, 6272)
Link: http://www.ncbi.nlm.nih.gov/gene/6272
